negative regulation of tissue remodeling
Homo sapiens, Harmonizome dataset GO Biological Process Annotations 2015

Any process that stops, prevents, or reduces the frequency, rate, or extent of tissue remodeling. (Gene Ontology, GO_0034104)

Link: http://amigo.geneontology.org/amigo/term/GO:0034104
Set type: biological process

Genes (12):
- AGT (angiotensinogen)
- CALCA (calcitonin related polypeptide alpha)
- CARTPT (CART prepropeptide)
- CD38 (CD38 molecule)
- CSK (C-terminal Src kinase)
- CST3 (cystatin C)
- GREM1 (gremlin 1, DAN family BMP antagonist)
- IAPP (islet amyloid polypeptide)
- P2RX7 (purinergic receptor P2X 7)
- SFRP1 (secreted frizzled related protein 1)
- TNFAIP3 (TNF alpha induced protein 3)
- TNFRSF11B (TNF receptor superfamily member 11b)
